Organism: Homo sapiens
Source: MSigDB 2026.2.Hs, Human Phenotype Ontology

Members (26):
- CIITA (class II major histocompatibility complex transactivator)
- CD247 (CD247 molecule)
- SLC22A4 (solute carrier family 22 member 4)
- IL10 (interleukin 10)
- GCH1 (GTP cyclohydrolase 1)
- IL6 (interleukin 6)
- NR4A2 (nuclear receptor subfamily 4 group A member 2)
- LACC1 (laccase domain multifunctional purine nucleosidase 1)
- STAT5B (signal transducer and activator of transcription 5B)
- IMPDH2 (inosine monophosphate dehydrogenase 2)
- CD244 (CD244 molecule)
- DCLRE1C (DNA cross-link repair 1C)
- IGKC (immunoglobulin kappa constant)
- MIF (macrophage migration inhibitory factor)
- HLA-DRB1 (major histocompatibility complex, class II, DR beta 1)
- TBXAS1 (thromboxane A synthase 1)
- IL2RA (interleukin 2 receptor subunit alpha)
- PTPN22 (protein tyrosine phosphatase non-receptor type 22)
- ANKRD55 (ankyrin repeat domain 55)
- STAT4 (signal transducer and activator of transcription 4)
- PTPN2 (protein tyrosine phosphatase non-receptor type 2)
- IL2RB (interleukin 2 receptor subunit beta)
- NFKBIL1 (NFKB inhibitor like 1)
- IGHG2 (immunoglobulin heavy constant gamma 2 (G2m marker))
- SOX17 (SRY-box transcription factor 17)
- ACP5 (acid phosphatase 5, tartrate resistant)

Gene set: HP_RHEUMATOID_ARTHRITIS
Rheumatoid arthritis. Inflammatory changes in the synovial membranes and articular structures with widespread fibrinoid degeneration of the collagen fibers in mesenchymal tissues, as well as atrophy and rarefaction of bony structures. [https://orcid.org/0000-0002-0736-9199]
Exact source: HP:0001370
